# hsa-miR-520c-3p

Organism: Homo sapiens
Source: Harmonizome dataset TargetScan Predicted Conserved microRNA Targets
Set type: microRNA
Association: target gene-microRNA associations predicted using conserved miRNA seed sequences
Measurement: association by computational motif search

Genes (838):
MCCD1, CD44, A1CF, VDR, EEIG2, DYRK4, GPM6A, KDM1B, ZC3H13, PRDM8, PHKA1, UBE2B, ASF1A, TGFBR2, CROT, PDIK1L, PARP8, SI, TSEN34, TMEM170B, ZNF292, MPC1, LATS2, LEFTY1, SASH1,
PRDM4, LRIT1, EDNRB, PLEKHS1, MARCHF5, FGD4, ELAVL2, MTCH2, SETBP1, TMTC2, SSX2IP, ZBTB11, RASSF2, MBD2, KAT2B, HIF1AN, TOX, CUX2, ST3GAL5, ZNF473, NHLRC2, SNRK, SLC14A1, LRP2, LAMA3,
ATF6B, ZNRF3, TIPARP, JPT1, ASF1B, RSBN1L, STK17B, ZBTB5, ACTR8, ARHGAP30, DDHD1, C9orf72, LCOR, UNC80, PLCL1, GALNT3, BTG1, STRIP2, TWF1, TRIM66, RDX, IRF9, LHX6, RRAGD, GPR6,
PBX3, NR2C2, RPS6KA3, DCX, RAD18, DPP8, RELA, RSRC2, MTUS1, DCAF12, RAB11FIP5, BCL6, AK2, PAK5, POLK, BNIP3L, REST, RBL1, RSBN1, ZNF260, EXPH5, IRF2, DUSP2, PCGF5, ISM2,
RGMA, TRIM36, SPOP, DENND5B, FYCO1, ASAP1, FZD3, C2orf69, ATAD2, TMEM100, PHC3, PIP4K2A, ITFG1, E2F5, ITGB3, RALGDS, TFAP4, USP42, SHROOM1, GOLGA1, HIPK3, VLDLR, LEFTY2, MYCN, CMTR2,
RNF180, AKAP5, DYNLT3, RAB22A, AHR, TRIP11, TAGAP, NCOA7, NFYA, PTPDC1, MKRN1, SYDE1, INTS6, NFIB, PKD2, AMER2, TIMP3, ARHGEF17, FOXO3, MSANTD4, UNK, CYP26B1, PRRG1, ANKRD50, GNPDA2,
TET1, WDR26, UBE2Q2, IFNLR1, LCORL, TLCD3A, DERL2, PRR16, MED12L, E2F7, CXCL14, KPNA2, CFL2, TP73, RGMB, MKNK2, OTUD1, FAM219B, ANO6, CDCA7, SYNPO2, PFKP, EIF2S1, IPO7, MLLT6,
HMBOX1, SNX9, NPAS3, PDCD4, MCL1, WDR37, ZNF367, VSX1, ARID5B, SENP1, WDCP, GPR12, GPR146, TNRC18, SAR1B, PLAGL2, PBK, MNT, AHNAK, SRSF12, ARHGEF10, ECT2, USP24, MFN2, ZFYVE26,
SLITRK3, UBE2W, SLC33A1, PLEKHA3, CHN2, STX16, ESR1, ACBD5, PGBD5, POPDC1, SPOPL, ITPRIPL2, FBXL4, ADRB1, BCL6B, LYST, PPP3R1, MAP3K2, NOL4L, C3orf18, BARX2, ARHGEF3, DCAF7, HS3ST4, RYR2,
CNN1, MEF2C, TRAPPC14, GNG12, HAUS8, GALNT17, DNAJA2, PPARA, SLAIN2, SUCO, SOS1, ZNF597, IRAK4, HNRNPUL2, SHCBP1, EGLN1, ZMYND11, EMSY, DMTF1, FOXL2, GUCY1A1, UBN1, CYBB, NR4A2, LUC7L2,
ZNF566, ACSL6, NR2E1, NR2C1, KIF26B, OXR1, MXD1, ITGB8, TAPT1, ZNF2, ZNF25, ZFPM2, FGD5, SNX21, TIAM1, SYNC, BRMS1L, SAMD12, DRD1, KMT5C, CXCL12, PTCHD1, RBMS2, SYTL4, TCF7L1,
FRMD4B, CORIN, SS18L1, RNF6, SLC22A23, HCFC2, ZNF800, TAOK2, TSHZ3, ISM1, SRPRB, IKZF2, TMUB2, IQSEC1, LHX8, SUV39H1, LEF1, SMAD2, GPR180, PAG1, RND3, LCLAT1, SIK1, ZBTB33, LYSMD3,
JRKL, FOXJ3, TMEM123, LMO3, CDC23, EFCAB5, NTN4, KCNJ8, TNKS2, MYO1D, NHSL3, SCN5A, ZBTB44, MINK1, ZBTB21, C2CD2, CLIP4, ST8SIA2, KLHL28, SKIDA1, MARCHF8, CTSA, QTMAN, IRAK2, SDC1,
TCEAL1, RAB8A, TRAPPC2, GGACT, GOLM2, FOXF2, SMARCC2, FSTL5, CHAF1A, PCDH7, YTHDF3, HAUS6, CDC40, KLF3, ZNFX1, PAM, SLC39A6, TMCC1, ST3GAL1, RELL1, PRMT6, ADAMTS18, WFS1, ZBTB7A, ARHGEF7,
ABCA1, TSHZ2, NFATC3, TXNIP, REEP3, QSER1, SCD5, CELF2, NECAP1, POLQ, UNKL, RPS6KA1, WDR20, TP53INP1, SYAP1, TLX1, PPP6C, PALS1, MMP24, UBE2J1, ZC3H12C, SLC40A1, RTN1, NHLH2, ZFTA,
STXBP5L, ERI1, PIGA, SLC16A6, SLC25A27, SPRYD3, GNB5, CRTC2, PRRT2, SH2D5, TOX3, SNX8, CMPK1, ZNF148, SLC46A2, TNFAIP1, BAMBI, FZD6, USP53, TRIM44, MAP3K1, POU6F1, HLF, PHACTR4, TLE4,
MYT1L, ARL4C, GDF11, TMEM64, DCUN1D1, MICAL3, IGDCC3, MRPS25, RECK, TARDBP, CIPC, MBNL2, PTPN21, IMPG2, RASGEF1A, METAP1, APP, TRIM8, RSF1, ESRP1, NELFE, CRIM1, HOXB13, SNX5, KIAA1549,
FBXO11, ABHD3, CXCL8, KCNMA1, SQSTM1, GAB2, RNF216, CDK19, ERICH3, TUSC3, SRCIN1, ANKRD13C, CORO2B, RNLS, NKX3-1, KMT2C, ADAM9, P2RX4, SLC16A12, HNRNPUL1, ANKRD54, AFF2, RABEP1, CEP128, FAM117A,
RPS6KA6, CUL3, ITGB4, TRPS1, MFAP3L, PDCD1LG2, ARID4B, FOXJ2, CCDC88A, ZDHHC8, EPHA2, GALNT10, ZBTB9, TMEM25, JAZF1, FMNL3, RORB, ASXL2, RB1CC1, MTF1, ARID4A, SLC16A9, RBM25, RAPGEFL1, ORMDL3,
ULK1, STK38L, PRDM16, TP63, MBNL1, SYDE2, SCN2A, PKD1, ZNF180, NEK9, BORCS7, PKN2, SLC22A5, TVP23B, PPP1R37, RAD23B, POLR3G, PLSCR4, ZBTB43, KREMEN1, RNF38, UVRAG, SLC35E1, ZFPM1, TMEM167A,
TANC2, SLC46A3, AKT1, RAB5C, AKTIP, ZKSCAN1, GPR137C, NHLRC3, ELOA, CAMTA1, MCM3, RAPGEF2, ZNF12, TRPV6, RGL1, SLC49A4, MYLK, PTGDR, RHOC, PFN2, CDK2, OTUD7B, INO80, FAT4, PHLPP2,
LRP8, AJUBA, YOD1, DNAJC27, ZNF697, HDAC4, PAFAH2, SETD7, RIMKLA, SLC2A4, BICRAL, GDA, DKK1, DAZAP2, MEX3A, UBASH3B, TNS1, LMX1A, FRMD4A, KLHL18, TXLNA, UPF3A, HP1BP3, CCND2, SAMTOR,
BCL11B, KIF3B, FAM78A, TUSC2, IRF2BP2, RBM33, ARHGAP29, PHYHIPL, TRIR, ZNF362, GLIS3, RAB6A, CYBRD1, OSTM1, ATP2C1, APBB2, MIER3, RAPGEF5, TRIM2, INO80D, DCDC2, BSCL2, LRP4, CCNJ, BNC1,
CC2D1A, DPP3, BMPR2, SYT14, KPNA1, CPEB3, OCRL, TBC1D8B, RPS6KA2, RETREG3, HOOK3, FGF9, IRX4, ARHGAP24, ZNF512B, GLS, ARHGEF18, TVP23C, HOXB3, ABRAXAS2, MAP3K14, ANAPC16, ZBTB41, OSBPL5, HIVEP2,
AGFG2, ASH1L, CPEB2, TET2, SPRED1, NFIA, EPHA5, MIGA2, PSD3, SYNRG, WIPF2, ARL4A, MARK2, B4GALT6, RAB11A, ZRANB1, NCOA3, PURB, TRHDE, ACTR1B, ZNF385A, BAHD1, MAP3K11, PDK3, ENDOD1,
BLCAP, ARX, TESK2, ERO1B, TOB2, CREBRF, RHO, MIB1, TBCEL, SLC6A9, TET3, OSBP2, NR2F2, VEGFA, NAPEPLD, BCL7A, DGKE, TBC1D20, HK1, MSL1, AGO1, TTPAL, CUX1, KLHL15, KLF12,
EZH1, AEBP2, WDR45, ZBTB47, PPP1R10, ALKBH5, ZBTB18, UBE3A, MAP1B, ASB1, PEAK1, NEUROD4, UBE2R2, USP46, PHF6, AP1M1, CRK, SIRPA, PPP1R9A, ZMYM2, ATG7, CDV3, NR4A3, SNX30, PLAG1,
SIPA1L3, DPYSL5, PLXNA1, CNNM3, CPEB4, TCF20, KANSL1, STK40, PPARGC1B, MYRF, PRKACB, ELK4, TP53INP2, KDM2A, E2F2, TRAFD1, NNAT, ABI2, CYB561D1, ZNF862, TRERF1, EFNB3, PSEN1, BLTP3A, CFAP44,
ANKRD52, FBXO41, CCND1, PXYLP1, ZFHX4, DNAJC9, ALX4, GATAD2B, SLC6A15, ZNF436, FEM1C, NRARP, ZFP3, WEE1, TNRC6A, SNTB2, E2F1, ERBB4, RUBCN, SP3, FBXO10, GIGYF1, CREB5, TTC9, CAMSAP1,
MTMR3, SLC9A2, KMT2A, OPCML, IP6K1, LYPD6, PTPRD, EFNB2, MYBL1, TAL1, TTC33, HEG1, UTP25, SLC24A2, FOXP1, HS2ST1, ATXN7L1, APC, CORO2A, PDLIM5, EIF5, CDC25A, UBN2, EPHA7, INHBB,
CREB1, SBF1, CERS6, LIF, LARP4, TNRC6B, HMGXB3, HAPSTR1, PLCXD3, SBNO1, JOSD1, ZFP91, FOXK2, RUNX3, KSR2, FNDC3A, AAK1, AGAP2, GRHL2, GPC6, PCBP3, ANKRD13B, TAOK1, PAK2, KIAA0513,
BCAT1, ATP2B2, BCL11A, ACVR1C, POU2F1, ZNF518A, ABL2, KLF13, PLEKHM1, YPEL2, RAB11FIP1, AGPS, MBNL3, TENT5C, EIF4B, VAPA, NUFIP2, BNC2, UHMK1, CADM2, CDH6, DCUN1D5, RUNX1, LYRM2, ZNF652,
ZFX, IGF2BP1, GATC, NALF2, FAM168B, TNRC6C, GFAP, KCNA1, DCANP1, PIK3R3, ZNF236, DLGAP2, PAN3, EEIG1, SCRT2, NLGN2, SEC62, FRS2, RUNX2, ETV1, BCL2L11, BTBD7, PRRX1, ST8SIA3, E2F3,
ZCCHC24, ATXN1, MAML1, LONRF2, MDM4, HIP1, RORA, CTDSPL, SLC38A1, CNOT6, ZDHHC9, BTBD9, HIC2

Link: http://www.targetscan.org/cgi-bin/targetscan/vert_70/targetscan.cgi?mirg=hsa-miR-520c-3p
